passive transmembrane transporter activity
Homo sapiens, Harmonizome dataset GO Molecular Function Annotations 2015

Catalysis of the transfer of a solute from one side of the membrane to the other, down the solute's concentration gradient. (Gene Ontology, GO_0022803)

Link: http://amigo.geneontology.org/amigo/term/GO:0022803
Set type: molecular function

Genes (416):
CLCA4, GRIN3B, AQP6, CALHM2, GRIN1, SLC24A2, TPTE2, TRPC6, GJC2, VDAC2, TTYH2, AQP8, TMEM38A, KCNIP3, KCNMB4, PTK2B, ANO1, CNGA2, CATSPER2, TRPC7, CLCC1, PKD1, TRPV4, GJA10, NALCN,
GABRA5, GJA3, TOMM40L, P2RX1, GJC1, PANX1, GLRA4, CACNA1B, GABRA2, CACNG1, KCNH3, CFTR, CHRNA5, TTYH3, KCNAB3, AQP10, STIM2, CHRNB1, P2RX6, CACNG7, CALHM4, CATSPER4, KCNQ5, BSND, TRPC1,
CHRNB3, CLCN7, ZACN, KCNMB1, KCNJ4, ASIC3, HCN1, KCNA6, KCNK9, CACNG4, KCNH4, TRPA1, ANXA6, KCNJ1, KCNJ11, KCND3, MCUB, KCNH5, TOMM40, GRID2, P2RX5, GLRA3, GRIK1, KCNA2, HTR3C,
CLIC1, GLRA2, ASIC1, CACNA2D3, KCNE2, TRPM3, ORAI1, KCNA4, CACNA1G, CHRNA10, KCNT1, KCNH2, GLRB, KCNJ13, FXYD5, CACNA1S, CHRNB2, KCNJ16, TIMM22, GRIK3, KCNK13, HTR3B, SCN11A, CACNB2, CLCN3,
TRPC5, GABRB1, ASIC5, SLC26A6, ANO10, KCNE5, HTR3D, AQP9, AQP7, AOC3, ANO9, KCNK3, BAX, KCNS2, GABRG3, SCNN1A, KCNH6, KCNK18, CLCNKB, GRIK5, FKBP1B, SLC17A3, KCNG2, PKD1L1, GRIN2B,
KCNJ15, KCNJ12, CHRNA3, KCNQ1, KCNV2, SLC26A8, CACNG3, KCNJ3, SLC26A7, KCNJ2, P2RX3, TPCN1, CLCN1, AQP1, ABCC9, TPTE, NCS1, KCNN2, TMEM38B, GABRA1, PKD2, CACNG8, CLIC4, OPRM1, GABRB2,
ASIC2, FXYD2, SLC14A1, SCN2B, GRIK2, CLIC2, FXYD4, PANX3, TRPM2, TMEM37, GRIA3, FXYD7, GABRP, CACNB4, ANO4, KCNN3, CLIC5, ANO8, GRIA4, CATSPER3, KCNA10, TRPV1, GRIN2A, CHRFAM7A, NMUR2,
KCNK1, HTR3A, MAL, GABRR3, KCNJ10, CLCN5, AQP3, KCNK16, RYR2, RYR3, PKDREJ, SCN5A, PDE2A, PANX2, HPN, CYBB, KCNQ2, ITPR3, BCL2, CLCNKA, KCNE1, CACNA1I, CNGA3, CACNA2D4, KCNMB3,
SCN4B, KCNQ4, GABRE, GRM7, NOX5, KCNJ8, MTMR6, SCN1A, CHRNE, APOL1, GRIA2, KCNH1, IL1RAPL1, CACNA1C, LRRC8A, KCNS3, GABRR2, KCNC1, ASIC4, TRPC3, KCNK4, SCN10A, TRPM8, HVCN1, KCNAB2,
AOC1, DENND5A, TMEM63C, GAR1, CLCN6, KCNIP2, VDAC1, TRPM6, STEAP1, TMEM266, ZP3, TRPV5, KCNG4, KCNC4, RYR1, CHRNA2, KCNC3, HTR3E, HCN2, SCN1B, KCNA7, GABRA3, MCU, SCN2A, SLC26A9,
TRPV6, CNGB1, RASA3, KCNG3, GRIK4, GJB3, TRPM1, CLIC6, CHRNA6, GABRA6, SCN3A, CHRNA1, CACNA1H, PRF1, P2RX7, PKD1L3, SCN7A, KCNMA1, KCNK5, CHRNG, AQP2, ANO7, ANO5, KCNJ5, CACNG2,
GRID1, CACNG6, KCND1, ITPR1, KCNK12, TRPM5, GRIN3A, TRPV3, GPM6A, CACNA1A, CATSPER1, SCN8A, KCNF1, KCNE3, GABRG1, CHRNB4, P2RX2, CACNA1F, AQP4, BEST3, GABRR1, CALHM3, CACNA2D2, ANO2, KCNJ14,
HCN4, GJD3, KCNIP1, KCNK2, LOXHD1, GABRQ, SCNN1G, REST, KCNQ3, DENND5B, CCT8L2, TMC1, KCNG1, CACNB1, KCNN4, PIEZO2, CNGA1, GJA1, KCNK17, KCNU1, GJB2, P2RX4, GJA8, TTYH1, PSEN1,
KCNK7, TPCN2, PDPN, GAS6, CALHM5, CLCN4, CLIC3, GRIN2D, KCNIP4, FXYD3, KCNV1, KCNJ9, KCNK10, MS4A12, KCNJ6, KCNA5, CACNG5, KCNA1, CUL5, KCNH8, KCNK15, CALHM1, CHRNA9, GABRD, CLCA1,
GLRA1, CACFD1, MCL1, ITPR2, KCNAB1, CACNB3, PIEZO1, HCN3, KCNB2, CNGB3, SCNN1B, SCN3B, ITGAV, SLC4A11, ANO3, TRPV2, SCN9A, SCNN1D, SCN4A, BEST1, NOX1, CLCA2, CHRND, GJD2, KCNS1,
CNGA4, KCNT2, CLCN2, CACNA1D, MCOLN1, FXYD1, SHROOM2, JPH3, CALHM6, MIP, KCNN1, GRIN2C, KCNMB2, KCND2, KCNC2, KCNK6, JPH2, GRIA1, CHRNA4, ANO6, KCNA3, KCNE4, TMC2, TRPM7, SLC1A4,
BEST2, TRPM4, VDAC3, BEST4, PKD2L1, KCNB1, KCNH7, TRPC4, GABRB3, GABRG2, GABRA4, CACNA2D1, CACNA1E, AQP5, PKD2L2, GJA5
